Gene set: ARL4C
Species: Homo sapiens
Database: Enrichr library BioPlex 2017
Set type: proteins that physically interact with the named protein or belong to its complex
Resource: http://bioplex.hms.harvard.edu/

Genes (19):
DNAJC12 PAF1 NKIRAS1 OAF ARF5 XRCC2 TERF2IP RAD51B RAD51D DIRAS1 DCUN1D4 ARL10 RAP1GDS1 GAB1 FBXO33 POLE2 POLE4 TERF2 RGS12
